Organism: Xenopus laevis
Source: Gene Ontology annotations
Aspect: molecular function
Evidence codes: IEA electronic annotation

Genes annotated directly (1):
- asph.L (aspartate beta-hydroxylase L homeolog): enables, IEA

GO term: peptidyl-aspartic acid 3-dioxygenase activity
Catalysis of the reaction: protein L-aspartate + 2-oxoglutarate + O2 = protein 3-hydroxy-L-aspartate + succinate + CO2.
Identifier: GO:0062101
Synonyms: peptide-aspartate beta-dioxygenase activity
Parent terms: is a 2-oxoglutarate-dependent dioxygenase activity; is a catalytic activity, acting on a protein
